Structure: MSaaaaaa
Species: Caenorhabditis elegans
Database: WormBase anatomy annotations
Description: embryonic cell
Identifier: WBbt:0006391
Parent terms: is a embryonic cell

Genes expressed here (2):
- egl-18 (Putative transcription factor egl-18): WBPaper00004833
- elt-6 (Transcription factor elt-6): WBPaper00004833

Genes expressed here: WBPaper00040986 (4):
- madf-10 (MADF domain-containing protein)
- R144.3 (C2H2-type domain-containing protein)
- pal-1 (Homeobox protein pal-1)
- rad-54.L2 (Helicase ARIP4;Helicase ATP-binding domain-containing protein)
